Organism: Homo sapiens
Source: PanglaoDB
Organ: Vasculature
Germ layer: Mesoderm

Canonical markers (39):
ABCC9, ANGPT2, ZIC1, ATP13A5, MCAM, ANGPT1, COL1A1, MYO1B, MFGE8, COLEC11, PTH1R, INPP4B, ANPEP, AOC3, IFITM1, GNB4, CCN2, HEYL, TEK, VTN, VIM, CSPG4, P2RY14, HIGD1B, CD248,
NT5E, KCNJ8, MSX1, DLK1, PECAM1, TBX18, NOTCH3, COG7, PDGFRB, RGS5, ALPL, ACTA2, STEAP4, DES

Other markers (23):
- SERPING1 (serpin family G member 1)
- CYGB (cytoglobin)
- MXRA8 (matrix remodeling associated 8)
- PDE5A (phosphodiesterase 5A)
- GPIHBP1 (glycosylphosphatidylinositol anchored high density lipoprotein binding protein 1)
- COX4I2 (cytochrome c oxidase subunit 4I2)
- FABP4 (fatty acid binding protein 4)
- GLI1 (GLI family zinc finger 1)
- ADM (adrenomedullin)
- PDZD2 (PDZ domain containing 2)
- FOXC1 (forkhead box C1)
- ICAM1 (intercellular adhesion molecule 1)
- COXFA4L2 (cytochrome c oxidase hypoxia associated subunit FA4L2)
- NR1H3 (nuclear receptor subfamily 1 group H member 3)
- EMID1 (EMI domain containing 1)
- ECM1 (extracellular matrix protein 1)
- POSTN (periostin)
- SLC38A11 (solute carrier family 38 member 11)
- REM1 (RRAD and GEM like GTPase 1)
- RARRES2 (retinoic acid receptor responder 2)
- HSD11B1 (hydroxysteroid 11-beta dehydrogenase 1)
- VEGFA (vascular endothelial growth factor A)
- ASPN (asporin)

Cell type: Pericytes
